abnormal endplate potential
Mus musculus, Mouse Genome Informatics, Mammalian Phenotype annotations of single-gene genotypes

defect in the excitatory response of peripheral synapses to stimulation; these amplitudes are larger than central synapse potentials

Identifier: MP:0002914
Synonyms: abnormal end plate potential activity; abnormal EPP activity
Parent terms: is a abnormal PNS synaptic transmission

Genes whose perturbation gives this phenotype (16):
- Prkcq (protein kinase C, theta): Prkcq<tm1Litt>/Prkcq<tm1Litt> PMID:15084656
- Dnajc5 (DnaJ heat shock protein family (Hsp40) member C5): Dnajc5<tm1Sud>/Dnajc5<tm1Sud> PMID:15091340
- Snap25 (synaptosomal-associated protein 25): Snap25<tm1Mcw>/Snap25<tm1Mcw> PMID:11753414
- Pex10 (peroxisomal biogenesis factor 10): Pex10<m1Nisw>/Pex10<m1Nisw> PMID:25176044
- Chrng (cholinergic receptor, nicotinic, gamma polypeptide): Chrng<tm1(Chrne)Mknn>/Chrng<tm1(Chrne)Mknn> PMID:15905852
- Nrg1 (neuregulin 1): Nrg1<tm1Leth>/Nrg1<+> PMID:9110980
- Hspg2 (perlecan (heparan sulfate proteoglycan 2)): Hspg2<tm1.1Soni>/Hspg2<tm1.1Soni> PMID:18647752
- Musk (muscle, skeletal, receptor tyrosine kinase): Musk<tm1.1Vwi>/Musk<tm2Vwi> PMID:18718936
- Eef1a2 (eukaryotic translation elongation factor 1 alpha 2): Eef1a2<wst>/Eef1a2<wst> PMID:15835265
- Col13a1 (collagen, type XIII, alpha 1): Col13a1<tm2Pih>/Col13a1<tm2Pih> PMID:20844119; Col13a1<tm1Pih>/Col13a1<tm1Pih> PMID:20844119; Col13a1<tm3.1Pih>/Col13a1<tm3.1Pih> PMID:20844119; 1 more
- Smn1 (survival motor neuron 1): Smn1<tm5(Smn1/SMN2)Mrph>/Smn1<tm5(Smn1/SMN2)Mrph> PMID:22802075
- Chrna1 (cholinergic receptor nicotinic alpha 1 subunit): Chrna1<tm1Klee>/Chrna1<tm1Klee> PMID:20498043
- Scn8a (sodium channel, voltage-gated, type VIII, alpha): Scn8a<med>/Scn8a<med> PMID:4323310
- Uchl1 (ubiquitin carboxy-terminal hydrolase L1): Uchl1<tm1Dgen>/Uchl1<tm1Dgen> PMID:20080621
- Slc18a3 (solute carrier family 18 (vesicular monoamine), member 3): Slc18a3<tm1Mca>/Slc18a3<tm1Mca> PMID:16950158
- Stxbp5l (syntaxin binding protein 5-like): Stxbp5l<tm1.1Aljg>/Stxbp5l<tm1.1Aljg> PMID:24744148
